# Abnormal liver parenchyma morphology

Organism: Homo sapiens
Source: Human Phenotype Ontology gene annotations

A structural anomaly of the liver located predominantly in the hepatocytes as opposed to stromal cells.

Genes with this phenotype in their diseases (6):
- BTNL2 (butyrophilin like 2): Sarcoidosis (ORPHA:797, occasional)
- HLA-DRB1 (major histocompatibility complex, class II, DR beta 1): Sarcoidosis (ORPHA:797, occasional)
- NEK8 (NIMA related kinase 8): Renal-hepatic-pancreatic dysplasia (ORPHA:294415, frequent)
- NPHP3 (nephrocystin 3): NPHP3-related Meckel-like syndrome (ORPHA:3032, frequent); Renal-hepatic-pancreatic dysplasia (ORPHA:294415, frequent)
- PMM2 (phosphomannomutase 2): PMM2-CDG (ORPHA:79318, occasional)
- PTRH2 (peptidyl-tRNA hydrolase 2): Infantile multisystem neurologic-endocrine-pancreatic disease (ORPHA:456312, occasional)

Further genes annotated to more specific terms (8):
CTNS, LIPA, SLC25A13, FOCAD, BMPER, ESAM, VPS33B, JAK1

Identifier: HP:0030146
Parent terms: is a Abnormal liver morphology
Child terms with annotated genes: Eosinophilic liver infiltration (1); Hepatic foam cells (1); Abnormal hepatocyte morphology (3); Hepatic sinusoidal dilatation (1); Abnormal liver lobulation (1); Hepatic cystine accumulation (1)
